# inflammatory bowel disease 13

Organism: Caenorhabditis elegans
Source: Alliance of Genome Resources disease annotations
Evidence codes: IEA electronic annotation

An inflammatory bowel disease that has material basis in variation in the ABCB1 gene on chromosome 7q21.1.

Associated genes (11):
- pgp-8 (P-GlycoProtein related): implicated via orthology, IEA based on ABCB1 (Hsa), Abcb1a (Mmu)
- pgp-12 (P-GlycoProtein related): implicated via orthology, IEA based on ABCB1 (Hsa), Abcb1a (Mmu)
- pgp-9 (P-GlycoProtein related): implicated via orthology, IEA based on ABCB1 (Hsa), Abcb1a (Mmu)
- pgp-6 (P-GlycoProtein related): implicated via orthology, IEA based on ABCB1 (Hsa), Abcb1a (Mmu)
- pgp-3 (Multidrug resistance protein pgp-3): implicated via orthology, IEA based on ABCB1 (Hsa), Abcb1a (Mmu)
- pgp-1 (Multidrug resistance protein pgp-1): implicated via orthology, IEA based on ABCB1 (Hsa), Abcb1a (Mmu)
- pgp-14 (P-glycoprotein 14): implicated via orthology, IEA based on ABCB1 (Hsa), Abcb1a (Mmu)
- pgp-5 (P-GlycoProtein related): implicated via orthology, IEA based on ABCB1 (Hsa), Abcb1a (Mmu)
- pgp-2 (ABC-type xenobiotic transporter): implicated via orthology, IEA based on ABCB1 (Hsa), Abcb1a (Mmu)
- pgp-7 (P-GlycoProtein related): implicated via orthology, IEA based on ABCB1 (Hsa), Abcb1a (Mmu)
- pgp-4 (P-GlycoProtein related): implicated via orthology, IEA based on ABCB1 (Hsa), Abcb1a (Mmu)

Identifier: DOID:0110893
Synonyms: ABCB1-RELATED CONDITION; IBD13
Parent terms: is a monogenic disease; is a inflammatory bowel disease
